Disease: subacute delirium
Species: Drosophila melanogaster
Database: Alliance of Genome Resources disease annotations
Description: A disorder characterized by CONFUSION; inattentiveness; disorientation; ILLUSIONS; HALLUCINATIONS; agitation; and in some instances autonomic nervous system overactivity. It may result from toxic/metabolic conditions or structural brain lesions. (From Adams et al., Principles of Neurology, 6th ed, pp411-2)
Identifier: DOID:8645
Synonyms: delirium; Delirium of Mixed Origin; Mixed Origin Delirium; mixed origin deliriums; subacute deliriums
Parent terms: is a cognitive disorder; is a substance-induced psychosis; is a Confusion
Evidence codes: IEA electronic annotation

Associated genes (22):
- Tollo (tollo): marker via orthology, IEA based on Tlr4 (Rno)
- 5-HT1A (5-hydroxytryptamine (serotonin) receptor 1A): marker via orthology, IEA based on Htr1a (Rno)
- CrebB (Cyclic-AMP response element binding protein B): implicated via orthology, IEA based on Creb1 (Rno)
- Toll-9 (Toll-9): marker via orthology, IEA based on Tlr2 (Rno)
- Dcp-1 (Death caspase-1): marker via orthology, IEA based on Casp3 (Rno)
- Irp-1B (Iron regulatory protein 1B): marker via orthology, IEA based on Ireb2 (Rno)
- Decay (Death executioner caspase related to Apopain/Yama): marker via orthology, IEA based on Casp3 (Rno)
- Irp-1A (Iron regulatory protein 1A): marker via orthology, IEA based on Ireb2 (Rno)
- Trhn (Tryptophan hydroxylase neuronal): marker via orthology, IEA based on Tph2 (Rno)
- CG4757 (uncharacterized protein): implicated via orthology, IEA based on ACHE (Hsa)
- Tehao (tehao): marker via orthology, IEA based on Tlr2 (Rno), Tlr4 (Rno)
- Jhedup (Juvenile hormone esterase duplication): implicated via orthology, IEA based on ACHE (Hsa)
- Pi3K92E (Phosphatidylinositol 3-kinase 92E): marker via orthology, IEA based on Pik3cb (Rno)
- Tl (Toll): marker via orthology, IEA based on Tlr2 (Rno), Tlr4 (Rno)
- Dsp1 (Dorsal switch protein 1): marker via orthology, IEA based on Hmgb1 (Rno)
- Drice (Death related ICE-like caspase): marker via orthology, IEA based on Casp3 (Rno)
- Ace (Acetylcholine esterase): implicated via orthology, IEA based on ACHE (Hsa)
- Appl (beta amyloid protein precursor-like): marker via orthology, IEA based on APP (Hsa), App (Rno)
- Est-P (Esterase P): implicated via orthology, IEA based on ACHE (Hsa)
- rl (rolled): implicated via orthology, IEA based on Mapk1 (Rno), Mapk3 (Rno)
- Akt (Akt kinase): marker via orthology, IEA based on Akt1 (Rno)
- 5-HT1B (5-hydroxytryptamine (serotonin) receptor 1B): marker via orthology, IEA based on Htr1a (Rno)
